Organism: Homo sapiens
Source: CellMarker 2.0
Tissue: Blood
Condition: Leukemia

Marker genes (3):
- CD4 (CD4 molecule): experiment (PMID 33278564)
- FOXP3 (forkhead box P3): experiment (PMID 33278564)
- IL2RA (interleukin 2 receptor subunit alpha): reported as CD25; experiment (PMID 33278564)

Cell type: Regulatory T(Treg) cell, Blood, Leukemia
Cell Ontology: CL:0000815
Papers: Single-Cell Transcriptomic Analysis Reveals BCMA CAR-T Cell Dynamics in a Patient with Refractory Primary Plasma Cell Leukemia. Molecular therapy : the journal of the American Society of Gene Therapy 2020 (PMID 33278564)
